# LINC02771

Organism: Homo sapiens
Source: Enrichr library lncHUB lncRNA Co-Expression
Set type: genes whose expression correlates most with the named gene across public RNA-seq samples
Resource: https://amp.pharm.mssm.edu/lnchub/

Genes (100):
- COPA (coat protein complex I subunit alpha)
- TSEN15 (tRNA splicing endonuclease subunit 15)
- ROPN1B (rhophilin associated tail protein 1B)
- TLR5 (toll like receptor 5)
- APH1A (aph-1A gamma-secretase subunit)
- DAP3 (death associated protein 3)
- ISG20L2 (interferon stimulated exonuclease gene 20 like 2)
- EFNA4 (ephrin A4)
- LTAP1 (lipid transport auxiliary protein 1)
- KDM5B (lysine demethylase 5B)
- CHAF1B (chromatin assembly factor 1 subunit B)
- ARF1 (ARF GTPase 1)
- NVL (nuclear VCP like)
- IQANK1 (IQ motif and ankyrin repeat containing 1)
- SRP9 (signal recognition particle 9)
- ADAM15 (ADAM metallopeptidase domain 15)
- EFHD1 (EF-hand domain family member D1)
- MESP2 (mesoderm posterior bHLH transcription factor 2)
- INTS7 (integrator complex subunit 7)
- C1orf56 (chromosome 1 open reading frame 56)
- GTF2E1 (general transcription factor IIE subunit 1)
- TRPS1 (transcriptional repressor GATA binding 1)
- JPT2 (Jupiter microtubule associated homolog 2)
- METTL18 (methyltransferase 18, RPL3 N3(tau)-histidine)
- ESRP1 (epithelial splicing regulatory protein 1)
- ADSS2 (adenylosuccinate synthase 2)
- TFAP2C (transcription factor AP-2 gamma)
- ENAH (ENAH actin regulator)
- TYW2 (tRNA wybutosine-synthesizing protein 2)
- TRIM11 (tripartite motif containing 11)
- HYLS1 (HYLS1 centriolar and ciliogenesis associated)
- FAM110A (family with sequence similarity 110 member A)
- CCT3 (chaperonin containing TCP1 subunit 3)
- PRUNE1 (prune exopolyphosphatase 1)
- COIL (coilin)
- PSME4 (proteasome activator subunit 4)
- NUP133 (nucleoporin 133)
- PIK3R3 (phosphoinositide-3-kinase regulatory subunit 3)
- EN1 (engrailed homeobox 1)
- TAF5L (TATA-box binding protein associated factor 5 like)
- SSR2 (signal sequence receptor subunit 2)
- CACYBP (calcyclin binding protein)
- CEP15 (centrosomal protein 15)
- PLEKHF2 (pleckstrin homology and FYVE domain containing 2)
- RPL39L (ribosomal protein L39 like)
- CLPSL2 (colipase like 2)
- CIB3 (calcium and integrin binding family member 3)
- SERTAD4 (SERTA domain containing 4)
- SLC35D4 (solute carrier family 35 member D4)
- MREG (melanoregulin)
- FKBPL (FKBP prolyl isomerase like)
- B4GALT3 (beta-1,4-galactosyltransferase 3)
- MYBL1 (MYB proto-oncogene like 1)
- COP1 (COP1 E3 ubiquitin ligase)
- AARD (alanine and arginine rich domain containing protein)
- TMEM183A (transmembrane protein 183A)
- SCAMP3 (secretory carrier membrane protein 3)
- LAGE3 (L antigen family member 3)
- UBQLN4 (ubiquilin 4)
- UBE2T (ubiquitin conjugating enzyme E2 T)
- C12orf60 (chromosome 12 open reading frame 60)
- TIPRL (TOR signaling pathway regulator)
- SEC22A (SEC22 homolog A, vesicle trafficking protein)
- NENF (neudesin neurotrophic factor)
- ARV1 (ARV1 fatty acid homeostasis modulator)
- IRX5 (iroquois homeobox 5)
- TTC39A (tetratricopeptide repeat domain 39A)
- NEK2 (NIMA related kinase 2)
- AMZ2 (archaelysin family metallopeptidase 2)
- SLC50A1 (solute carrier family 50 member 1)
- RABIF (RAB interacting factor)
- NECTIN4 (nectin cell adhesion molecule 4)
- KRT19 (keratin 19)
- DEDD (death effector domain containing)
- GTPBP4 (GTP binding protein 4)
- CRABP2 (cellular retinoic acid binding protein 2)
- TDRD5 (tudor domain containing 5)
- KNOP1 (lysine rich nucleolar protein 1)
- PRCC (proline rich mitotic checkpoint control factor)
- SLC39A11 (solute carrier family 39 member 11)
- EPRS1 (glutamyl-prolyl-tRNA synthetase 1)
- NDUFAF6 (NADH:ubiquinone oxidoreductase complex assembly factor 6)
- ROPN1 (rhophilin associated tail protein 1)
- ILF2 (interleukin enhancer binding factor 2)
- GGPS1 (geranylgeranyl diphosphate synthase 1)
- RBM34 (RNA binding motif protein 34)
- JMJD4 (jumonji domain containing 4)
- FLAD1 (flavin adenine dinucleotide synthetase 1)
- SAYSD1 (SAYSVFN motif domain containing 1)
- SLC5A6 (solute carrier family 5 member 6)
- VGLL1 (vestigial like family member 1)
- VTCN1 (V-set domain containing T cell activation inhibitor 1)
- BROX (BRO1 domain and CAAX motif containing)
- SNAP47 (synaptosome associated protein 47)
- GGCT (gamma-glutamylcyclotransferase)
- POGK (pogo transposable element derived with KRAB domain)
- ZBTB9 (zinc finger and BTB domain containing 9)
- TIMM17A (translocase of inner mitochondrial membrane 17A)
- SCYL3 (SCY1 like pseudokinase 3)
- FIRRM (FIGNL1 interacting regulator of recombination and mitosis)
